# cytoskeletal motor activity

Organism: Xenopus laevis
Source: Gene Ontology annotations
Aspect: molecular function
Evidence codes: IEA electronic annotation

Generation of force resulting in movement, for example along a microfilament or microtubule, or in torque resulting in membrane scission or rotation of a flagellum. The energy required is obtained either from the hydrolysis of a nucleoside triphosphate or by an electrochemical proton gradient (proton-motive force).

Genes annotated directly: enables, IEA (85):
- kif7.L (kinesin family member 7 L homeolog)
- kif20a.S (kinesin family member 20A S homeolog)
- myo1e.L (myosin IE, gene 1 L homeolog)
- myo10.L (myosin 10 L homeolog)
- kif2a.L (kinesin heavy chain member 2A L homeolog)
- kif18b.L (kinesin family member 18B L homeolog)
- myo1c.S (myosin IC S homeolog)
- kif5a.S (kinesin family member 5A S homeolog)
- myo10.S (myosin 10 S homeolog)
- kif3b.L (kinesin family member 3B L homeolog)
- myo1a.L (myosin IA L homeolog)
- myh3.S (myosin, heavy chain 3, skeletal muscle, embryonic S homeolog)
- kif24.L (kinesin family member 24 L homeolog)
- myo9a.S (myosin 9a S homeolog)
- myh9.L (myosin heavy chain 9 L homeolog)
- myo5a.S (myosin VA S homeolog)
- myh6.L (myosin, heavy chain 6, cardiac muscle, alpha L homeolog)
- kif26b.S (kinesin family member 26B S homeolog)
- kif1a.L (kinesin family member 1A L homeolog)
- kif23.L (kinesin family member 23 L homeolog)
- kif19.S (kinesin family member 19 S homeolog)
- myo1c.L (myosin IC L homeolog)
- kif1b.L (kinesin family member 1B L homeolog)
- kif13b.S (kinesin family member 13B S homeolog)
- kif13a.S (kinesin family member 13A S homeolog)
- myo6.S (myosin VI S homeolog)
- myo10.2.S (myosin 10, gene 2 S homeolog)
- kif3c.L (kinesin family member 3C L homeolog)
- kif5b.L (kinesin family member 5B L homeolog)
- myh6.S (myosin, heavy chain 6, cardiac muscle, alpha S homeolog)
- kif5c.S (kinesin family member 5C S homeolog)
- myh11.L (myosin heavy chain 11 L homeolog)
- kif3c.S (kinesin family member 3C S homeolog)
- myo1a.S (myosin IA S homeolog)
- kif5c.L (kinesin family member 5C L homeolog)
- kif26a.L (kinesin family member 26A L homeolog)
- XB5900382.L (provisional ortholog of myosin heavy chain 3 L homeolog)
- cenpe.L (centromere protein E L homeolog)
- myo3a.L (myosin IIIA L homeolog)
- kif1c.S (kinesin family member 1C S homeolog)
- kif17.L (kinesin family member 17 L homeolog)
- kif20b.S (kinesin family member 20B S homeolog)
- myo6.L (myosin VI L homeolog)
- kif3a.L (kinesin family member 3A L homeolog)
- kif9.S (kinesin family member 9 S homeolog)
- kif3b.S (kinesin family member 3B S homeolog)
- myh13.S (myosin, heavy chain 13, skeletal muscle S homeolog)
- kif26a.S (kinesin family member 26A S homeolog)
- kif23.S (kinesin family member 23 S homeolog)
- kif5b.S (kinesin family member 5B S homeolog)
- kif16b.L (kinesin family member 16B L homeolog)
- myo1d.L (myosin ID L homeolog)
- kifc3.L (kinesin family member C3 L homeolog)
- myo5b.L (myosin VB L homeolog)
- myo18a.L (myosin XVIIIA L homeolog)
- myh9.S (myosin heavy chain 9 S homeolog)
- myo1e.S (myosin IE, gene 1 S homeolog)
- myh15.L (myosin heavy chain 15 L homeolog)
- myo9b.S (myosin IXB S homeolog)
- kif5a.L (kinesin family member 5A L homeolog)
- myo1d.S (myosin ID S homeolog)
- kif13b.L (kinesin family member 13B L homeolog)
- kif2c.L (kinesin family member 2C L homeolog)
- myo19.S (myosin XIX S homeolog)
- myo1f.S (myosin IF S homeolog)
- kif14.L (kinesin family member 14 L homeolog)
- kif20a.L (kinesin family member 20A L homeolog)
- kif2a.S (kinesin heavy chain member 2A S homeolog)
- kif18a.L (kinesin family member 18A L homeolog)
- kif22.L (kinesin family member 22 L homeolog)
- myo1e.2.L (myosin IE, gene 2 L homeolog)
- myh11.S (myosin heavy chain 11 S homeolog)
- myo1f.L (myosin IF L homeolog)
- XB5953084.L (provisional ortholog of kinesin family member 20A L homeolog)
- kif14l.L (kinesin family member 14 like L homeolog)
- kif11.L (kinesin family member 11 L homeolog)
- myh10.S (myosin, heavy chain 10, non-muscle S homeolog)
- kif18b.S (kinesin family member 18B S homeolog)
- kif1a.S (kinesin family member 1A S homeolog)
- myo5c.L (myosin VC L homeolog)
- myh1.L (myosin, heavy chain 1, skeletal muscle, adult L homeolog)
- myo7a.L (myosin 7a L homeolog)
- kif3a.S (kinesin family member 3A S homeolog)
- stard9.L (StAR related lipid transfer domain containing 9 L homeolog)
- kifc3.S (kinesin family member C3 S homeolog)

Further genes annotated to more specific terms (14):
dnah1.L, dnah11.L, dnah12.L, dnah14.L, dnah3.S, dnah5.L, dnah6.S, dnah9.S, dync1h1.L, kif11.S, kif22.S, kif2c.S, kif4a.S, kifc1.L

Identifier: GO:0003774
Parent terms: is a molecular_function
Child terms with annotated genes: microfilament motor activity (3); microtubule motor activity (62)
